Organism: Homo sapiens
Source: DisGeNET, curated associations
Class: Disease or Syndrome

Associated genes (8):
- NOS2 (nitric oxide synthase 2): score 0.54; CTD; 1 papers
- HSPD1 (heat shock protein family D (Hsp60) member 1): score 0.50; CTD; 1 papers
- ALOX5 (arachidonate 5-lipoxygenase): score 0.30; CTD; 1 papers
- ATP5F1A (ATP synthase F1 subunit alpha): score 0.30; CTD; 1 papers
- CPS1 (carbamoyl-phosphate synthase 1): score 0.30; CTD; 1 papers
- HSPA9 (heat shock protein family A (Hsp70) member 9): score 0.30; CTD; 1 papers
- OTC (ornithine transcarbamylase): score 0.30; CTD; 1 papers
- SOD2 (superoxide dismutase 2): score 0.30; CTD; 1 papers

Disease: Endotoxemia
UMLS: C0376618
